arachidonate binding
Danio rerio, Gene Ontology annotations

Binding to arachidonic acid, a straight chain fatty acid with 20 carbon atoms and four double bonds per molecule. Arachidonic acid is the all-Z-(5,8,11,14)-isomer.

Identifier: GO:0050544
Synonyms: arachidonic acid binding
Parent terms: is a icosanoid binding; is a icosatetraenoic acid binding
Aspect: molecular function
Evidence codes: ISS sequence or structural similarity

Genes annotated directly (1):
- tmem175 (transmembrane protein 175): enables, ISS
